Organism: Homo sapiens
Source: Gene Ontology annotations
Aspect: cellular component
Evidence codes: IBA biological aspect of ancestor; IEA electronic annotation; ISS sequence or structural similarity

Genes annotated directly (3):
- EXD1 (exonuclease 3'-5' domain containing 1): part of, ISS; IBA; IEA
- PIWIL2 (piwi like RNA-mediated gene silencing 2): part of, ISS; IEA
- TDRD12 (tudor domain containing 12): part of, ISS; IBA

GO term: PET complex
A protein complex that is composed of at least EXD1, TDRD12 and some PIWI protein. The complex is required for MILI slicing-triggered biogenesis and loading of MIWI2 piRNAs.
Identifier: GO:1990923
Parent terms: is a protein-containing complex
